# MYL6

Organism: Homo sapiens
Source: miEAA, miRTarBase mature

microRNAs (3):
- hsa-miR-106b-5p
- hsa-miR-1910-5p
- hsa-miR-92a-3p
